# adenylate cyclase-activating G protein-coupled receptor signaling pathway

Organism: Caenorhabditis elegans
Source: Gene Ontology annotations
Aspect: biological process
Evidence codes: IBA biological aspect of ancestor; IEA electronic annotation; IMP mutant phenotype; ISS sequence or structural similarity; NAS non-traceable author statement

A G protein-coupled receptor signaling pathway in which the signal is transmitted via the activation of adenylyl cyclase activity which results in an increase in the intracellular concentration of cyclic AMP (cAMP). This pathway is negatively regulated by phosphodiesterase, which cleaves cAMP and terminates the signaling.

Genes annotated directly (7):
- daf-38 (G-protein coupled receptor daf-38): involved in, NAS PMID:22665789
- pdf-2 (Pigment dispersing factor homolog pdf-2): involved in, IMP PMID:18390545
- daf-37 (G-protein coupled receptor daf-37): involved in, NAS PMID:22665789
- acy-3 (adenylate cyclase): involved in, IBA; ISS PMID:16624912
- pdfr-1 (Calcitonin receptor-like protein 1): involved in, IMP PMID:18390545; IEA; ISS PMID:11790261
- acy-4 (adenylate cyclase): involved in, IBA; IEA
- pdf-1 (Pigment dispersing factor homolog pdf-1): involved in, IMP PMID:18390545

Genes annotated directly: involved in, IBA (7):
acy-2, acy-1, fshr-1, kin-1, exc-12, kin-2, F47F2.1

Complexes and other annotated entities (1):
- daf-37-daf-38 complex: involved in, NAS PMID:22665789

Further genes annotated to more specific terms (5):
- gpa-17 (G Protein, Alpha subunit)
- dop-4 (Dopamine receptor 4)
- gsa-1 (Guanine nucleotide-binding protein G(s) subunit alpha)
- dop-1 (Dopamine receptor 1)
- ser-5 (G-protein coupled receptors family 1 profile domain-containing protein)

Identifier: GO:0007189
Synonyms: adenylate cyclase-activating GPCR signaling pathway; G protein signaling, adenylate cyclase activating pathway; G protein signaling, adenylyl cyclase activating pathway; G protein signalling, adenylate cyclase activating pathway; G protein signalling, adenylyl cyclase activating pathway; G-protein signaling, adenylate cyclase activating pathway
Parent terms: is a adenylate cyclase-modulating G protein-coupled receptor signaling pathway
Child terms with annotated genes: adenylate cyclase-activating dopamine receptor signaling pathway (4); adenylate cyclase-activating adrenergic receptor signaling pathway (1)
